Organism: Homo sapiens
Source: Harmonizome dataset ENCODE Transcription Factor Binding Site Profiles (part 1 of 3)
Set type: transcription factor binding site profile
Association: gene-transcription factor binding site profile associations by binding of transcription factor near transcription start site of gene in cell line
Measurement: transcription factor DNA-binding by ChIP-seq

Genes (6144):
AK7, ZNF682, CGN, ADAP1, MMD, GNAI3, MYBBP1A, MIR4492, BORA, ACTR5, SNRPB, SNORA3A, EHD4, NOL6, UACA, COG1, ZNF100, THBS3, SNORD46, MAPK11, TBC1D13, SEPHS1, MOSPD1, CPSF4L, NFATC2IP,
NOL12, BCL2L1, C8orf76, SHPRH, ANKRD27, NEDD4L, TNKS2, WDR74, S1PR1, MCF2L, F2, SPART-AS1, ZNF503, NDUFB9, MIMS1, MTCH2, NECAB3, RPS5, SLC43A1, SH3PXD2A, S100P, TOMM20, CAPS2, DDX1, SMG9,
ELK1, CDK13, RTEL1-TNFRSF6B, UQCRC1, EOGT, SFN, ZNF449, DENND4A, OSTF1, TOMM5, RHOB, CPEB4, LRRC10B, RAB17, HMGN4, DNAJB11, GTPBP1, CRADD, FLOT2, SNORA24, ADAMTSL2, ATP5MF, NKIRAS2, RPL7, WDR5B,
UQCRC2, RABEP1, H4C9, GET3, RHEX, LOC643441, UNC13B, KAT7, SH2D5, HNRNPH1, TFDP1, NOLC1, PTRH2, APLP2, TBL1X, SMG7, BKGD, B3GALT6, UTS2R, TOMM6, TMEM74B, ERICH4, LOC284950, ARL4A, LRRC1,
HINFP, NCOR1, KIF1C, SMAD7, IQCK, HES1, POLK, RPS14, SCAND3, MIR3187, MIER1, DNAAF3, GAMT, B4GALT4, DIMT1, NELFCD, PSMB8, LTBP4, RBM39, CCND3, WDR77, RHOQ, NUP37, PPP4R3A, COA4,
EIF3F, MIR4665, DROSHA, LIPE, MSMO1, DIP2B, SYMPK, RO60, LOC100507634, GRPEL2, SNRPF, ATF6B, UGGT1, ZNF561, SCARNA12, DDB1, MAK16, CPD, MIR200C, CAPN10, PRR11, ANKRD63, ZFP30, TMEM59, RIOX2,
XKR9, LOC283922, RAB11FIP1, HNRNPA1P10, RAB31, MYO1H, TRAPPC6B, VMA12, KPNA2, CUTA, SCARB1, ANO5, TNFRSF10B, BAX, UGT1A1, MICU1, HCFC1R1, ACSS3, ZBTB41, KIF20A, HDAC3, POP1, PNKP, USP32, LOC100128076,
MAP2K7, KLF10, WNT6, VGLL2, STT3B, SELENOI, SPIN2B, PSMD9, CC2D1B, CCDC57, LOC100289361, SNORD12, FICD, CANX, MIR3649, DDO, CNNM4, JUNB, PSMB5, NOP56, EYA3, NAA40, PLEKHA8, GPSM2, PRDX5,
LRIG3, SLC25A51, MCM7, GTF2E2, ANKRD55, BCRP2, SRRM1, KAT8, HSPA5, PPY, DDAH2, CASP8, SNORD104, KCTD7, MIR3912, WDR13, CHCHD6, ZNF436-AS1, DSP, POC1B-GALNT4, CSF2, PSMD11, PHC3, CORO2A, MROH8,
PHF20L1, ALG3, MRPL27, RPS27, TMEM208, DZIP1, THAP5, GPSM1, CALR3, DCTN4, GAR1, ZNF219, HOXC9, SESN2, MMP15, NOL7, N4BP2L1, UBE2C, USE1, MED13L, MIR19B1, TSPYL3, SLC16A13, SNRPE, RPLP2,
CDH1, RNASEK-C17orf49, TCP1, EEF1AKMT1, NT5DC1, DMAC1, TOMM70, C10orf88, TBP, AP5S1, GUSB, MOCS2, UTP25, PTPN4, CENPU, CCDC167, HINT2, RBP5, ALDH3B1, ZNF446, WBP2, TTC3, SOCS2, ELOVL2, CERS6,
R3HDM1, BLCAP, ANK2, TBCE, CH25H, EIF5A2, FOXM1, PUS1, AFF3, SUB1, DFFA, DHPS, SRFBP1, VPS36, TXNDC15, MIR1538, ORC6, STBD1, STK4, CRELD1, PITX3, MIR4429, SNF8, GMPPB, SMIM11,
QTRT2, ZSCAN25, ART5, PCCB, RNF40, PCK2, NDUFS5, ALDOC, HMGCL, PIP4P1, CARS2, MIR4734, RPP30, PRMT3, ATG9A, CFAP299, PI4KA, NOL10, BAG4, ANKRD33, PDP1, SCYL1, MPZL2, FGF18, THUMPD3,
RIMOC1, UTP6, GFOD1, PFN1, FOXJ3, RNPEPL1, NPM2, ITFG2, ZNF721, MATCAP2, TMEM45A, KRABD3, SACK1G, MARCHF9, LOC285484, ENTR1, TCAP, PRKCE, STAG3L4, FKBP9, STAT2, CEBPG, MIR378D2, KIF25, ZPR1,
GABARAP, AAMDC, TBCCD1, PNN, RBPJ, SYNGR3, TMEM14C, TMEM144, CPSF3, FBXL19-AS1, SH3GLB2, CFL1, SNORD82, WWP2, SLC25A10, COX15, MYL5, ADIPOR2, DYNLRB1, LSM1, CFLAR-AS1, SMIM7, CASP2, BZW2, SLC26A11,
PGK2, PDE7A, EIF2S3, SLCO4C1, SLC4A2, ZNF444, ZNF335, RPP40, IFNLR1, FKBP15, GPCPD1, RPS9, SAP30BP, PKMYT1, PRPF39, C12orf57, ATP5MK, CENPF, SYNE4, HAR1B, FRAS1, SUPT7L, FAXDC2, OCA2, LSM10,
FAM76A, C6orf120, KIZ, RPS27A, NKX2-1, MORC3, F11, ARL6IP6, OMA1, CEP104, PIKFYVE, ZNF318, RAB4A, DDX28, LINC01011, ANKEF1, CTPS2, SCN5A, PAAF1, NAA80, RPS2, CLK4, MTHFD2, SNORD83A, NIT2,
MRPL12, FBXO28, MAP1LC3B, TDP1, H1-4, ZC3H8, HERC5, CCDC191, CRYZ, PDCD6, UBE2G1, NCKAP1, MGME1, DCAF4, FLJ36777, PCNP, ST7-OT4, ERCC5, TNP2, CNST, DKFZP434A062, GNAS-AS1, SERPINF2, BNIP3, UNC13D,
FUT2BP, REEP5, CNOT3, SUCO, ALG13, SNAPC3, DEF6, ERCC4, IQGAP2, LOC100133315, PLIN3, TMTC3, CLOCK, ATG2B, MICAL2, LGALS3BP, COMMD6, RAP1GAP, RNF185, NT5DC3, VPS26A, MIR3928, ZBTB40, ZNF12, ZNHIT6,
SNX14, HBP1, TATDN1, EIF4G1, RAB3IL1, NIPA2, ZNF706, HADHA, GOPC, BATF2, ABCB6, CYB5D1, MTHFSD, TMEM60, TTYH3, ZC3H11A, STAT1, PRR21, IFI6, METTL3, ISG20, EFR3A, SOWAHC, NBEA, MOCS3,
ARRDC1-AS1, ODF2, BOK, KCTD18, DCP1A, COX10, SELENOF, LINS1, ZNF18, GPN2, POGLUT1, EPC1, ST6GALNAC3, PREB, ZNF280A, SRD5A3, YEATS4, CREB3L4, DTD1, TSGA10, RTL10, AOX1, ASB2, BUD23, PEBP1,
CSRNP1, HOXC10, TPT1, UBE2B, XPO5, ZNF747, REV1, POC1A, KCNJ18, TRPV2, CCN1, INTS4, RNF114, SLC17A5, DEAF1, E2F6, RANBP2, DHX58, SHPK, NEK9, PAICS, ACAA1, TP53INP1, TMEM9B, MYO5C,
NBPF1, LYRM4, ARMC2, TUBGCP3, CDK2AP2, MRPL54, GMCL1, DVL3, TNFRSF21, CSTPP1, NABP2, NANP, MTTP, POGK, STK26, LAP3, BEX3, SCN4A, DCBLD1, KRTAP21-2, KMT2A, TEX29, SNORD76, MRPL45P2, CHCHD5,
UBQLN1, VTI1B, PIGL, SH3YL1, LOC554206, RAPGEF5, GPR176, MED9, RASAL2, ZNF367, SRPK3, GEMIN2, WFIKKN1, TCFL5, NANOS1, ZNF473, MIR4522, MANEA, RPAIN, CACFD1, NUBPL, DNAJC3, CA5BP1, PPP1R3D, OR10J1,
CCDC93, PPP3CA-DT, WDR88, PIEZO1, SLC5A2, SNHG4, ZNF165, ZNF202, ITPA, ARX, TLN2, TTC41P, ARVCF, SLC25A19, SMNDC1, ZNF408, ANKRA2, DLG1, BCL6, MIR3178, U2SURP, H6PD, SART3, RPL9, COMMD1,
PTDSS1, UQCC2, DLEU1, UROD, LOC100128531, CD68, LEMD3, GCKR, CFAP61, MIR638, HACL2, ISOC1, CDIP1, DPH7, KATNB1, C6orf52, MTRFR, CCDC126, MPST, KLLN, FARS2, RAB21, TPD52, ANP32E, HEXIM2,
CAMKMT, SPG11, STIL, MIR30C1, POLR3H, PER1, DCAF6, COX7B2, LMBRD2, METTL25, RPIA, CHMP5, TRAF3IP2-AS1, NRSN2, BCAM, NEMP2, TIMCC, SIK3, TMEM44, TPP2, PPM1B, ORMDL1, ADM2, SNORA6, RALGDS,
MIR1245B, ZNF614, DNAJC9, UTP20, ABHD4, PCBD2, ARL6IP1, LAMP1, TMEM132E, E2F2, L3HYPDH, GCFC2, ATP7B, CCNJ, DGKH, CCDC110, SLC25A21, SLC37A3, HSP90AB1, PPIF, ZSCAN2, AP3D1, TLCD2, DTYMK, VMAC,
ZNF430, MACROD1, CLASP1, INTS6, BNIP1, LOC339807, TMPPE, USP46, PCGF2, GYS1, PSMA5, HROB, CTDSPL, AGPAT3, CASP4, IRS1, HNRNPR, CHD8, LINC00313, BRAP, TMED10, CDH15, UPK1B, PDCD6IP, STEEP1,
EXOC1, TTLL4, GNPDA1, PSMB10, RPL13AP5, BLTP3B, IGDCC3, SNPH, BET1L, MIR152, GRHPR, CNPPD1, OR1D2, GDI2, CHMP4A, SUGP2, TOP3A, MRPL21, CHMP1B, MTERF4, SYNJ2, PIGG, SLC38A7, RRS1, XPNPEP1,
MTSS1, OTUD4, PEX6, ZMYM2, IRAK4, HOOK2, EEA1, CUL4A, ANKRD65, MAZ, HP1BP3, SLC6A6, BPIFB2, CABLES2, VPS4B, PGBD4, CHAF1A, DEPDC1, NIPAL2, AP4S1, SNORA78, SCLY, NRAS, UTP15, HACE1,
CIT, SPTLC2, CDC27, RSRC1, TAPBPL, ATIC, SH3BP2, PI4K2B, SNORA71C, NR4A2, STAM, MIR26A2, TIMM9, SLC7A5, CUTC, ARL13B, LETMD1, MTHFD1, LDHA, ADNP, WDPCP, RFX3, IP6K1, HNRNPF, RAP2B,
PLXDC1, AMZ2, RBM4, AOPEP, TMEM167A, SEC11A, LRRC41, POLR3GL, IFT20, TARS1, RAE1, TOP1, TMEM192, ZNF184, MANBA, TRMT1L, EDEM2, PAPOLA, VMA21, PCDH12, MRPL43, AMPD2, SMPDL3A, GATD3, SNORD20,
PTEN, RREB1, SNX25, ZFR, ETFA, HPN, MIR3175, SLC25A22, UFM1, ARL3, DEMA1, HSPBAP1, MOSPD2, MAVS, RRAGC, MED15, EIF2S2, PCYT1A, MFN1, HPS5, ATG12, EIF1B, SLC35F6, UBR5, MIER2,
HSD17B12, ARHGAP45, HDGFL2, ATP7A, MIR4781, ING4, HOXB7, FZD5, AZIN1, STK17B, DNM2, ZNF526, CDKN1A, VCL, PTP4A3, TBC1D15, LONP1, MAF, SPPL3, RPL22, RTF1, CENPS-CORT, MERTK, TMEM215, ATP5ME,
COPE, MID1IP1, DORIP1, KCNG3, UBA1, CCDC150, NDUFA2, TNFSF9, PHF10, ATF4, B9D1, PYGB, C1orf174, COX20, SPG21, SPAG4, SLC11A2, BRI3, CSTB, KIAA1958, DARS2, EML4, CRLS1, PPM1L, CDC73,
TSPAN4, KMT2E, SNORD100, RAD9A, CBX6, DDN, HIGD1A, MRPL20, PABPC1L, TIMM50, COQ6, SEC61A2, FADS1, CDK7, SNHG1, WNT2B, GABARAPL2, MIR4757, TRAPPC12, CAND1, LRRC34, RPAP3, PISD, EIF2B4, TSC22D1,
AP3M2, MIR4687, CNDP2, NAGPA, TXNDC11, CKAP5, IER5L, FAM20C, TRAK2, MLLT1, PTPRF, THAP11, OBI1, PRADC1, CLCN5, CDKN2B, FDX2, SYVN1, H2BC8, GCA, LOC100379224, MPO, SLC25A6, ATP6V1G1, STRADA,
RAB5C, ARF1, EBAG9, LNX2, BASP1, ASB7, TCAF1, ARAP1, PRR7, SARDH, LOC100630918, H2AC15, CSNK1G2, LZTS2, ARV1, PGP, RPS28, SNORD77, SLC36A1, SIRAL2, IGSF23, MIR3652, RNF115, CIAO2A, CYP4F2,
GET4, ASB13, LMAN2, SERBP1, TRIB3, LRRC58, STXBP2, DENND2A, TBCC, NEMP1, RPL37, NOD2, ZBTB48, NRN1L, CYB5R5, GNL3, TBC1D5, ZNF516, LRP8, SACK1D, PSMA2, FBXO2, TMC8, FAM149B1, SCARB2,
SNX8, TBK1, EPOP, SDF2L1, HIVEP1, RPE, ZBTB47, APIP, PEX3, ATF7IP, UQCRQ, SLC30A1, ILF3, ERGIC2, UBAC2-AS1, POC1B, PCOTH, ZNF225, CDC42SE2, SEH1L, GDPD5, DDX20, EPDR1, DNAJB1, IFT81,
SYS1, STIM1, ADGRF3, ZNF483, HMOX2, C1orf50, BCL7C, PLAAT2, SNIP1, VSIG10L, MIR130B, NPL, MTARC2, RNF146, SPOCD1, COPG2, FMC1, NBR1, BPTF, ATF2, MIR762, ALDH3A2, ATP11B, SPAG8, COA3,
FBXO38, RNMT, ULK1, FBXO17, LANCL2, BLVRB, NTRK1, MIR632, MAPK1, ZNF436, MED11, MEX3C, NUGGC, NXT1, RPL11, FOXO3, PHACTR4, SIRT2, MAL2, TTF1, ZSCAN20, TMEM38A, FAM86EP, DQX1, RAB30,
SNORA67, RALGAPB, AQP11, TEX10, NR0B2, ADPGK, PIGR, SCRT1, EGOT, SLC31A2, TXNL4B, MIGA2, FANCF, APPL1, CENPP, CPN2, ERLEC1, HCG11, NUP210, C19orf48P, C11orf71, DNAJC11, CAHM, DESI1, PRLR,
GUCY2GP, PBXIP1, MIR1180, PRMT5, RNF139, FANCA, DAD1, DTX3, CUX1, CFAP410, ANXA9, RIMKLB, ERICH1, TOB2, FITM2, AKR1A1, OGFR, OGFOD1, SNORD74, TLN1, PYGO1, ORAI3, DIAPH2, METTL26, TMEM39A,
NPRL3, ATOSA, SP100, SGSH, GGH, UNC93A, ATP6V0E1, NPAS4, KLF6, HCFC2, RPL35A, MARCHF3, RPL27A, PRNT, DGCR6, METTL21C, IL32, BLNK, APOA2, VAPA, KLF3, EMC4, SCLT1, MT2A, GEMIN8P4,
PAPOLG, LOC644961, IPMK, HSD17B14, TAF1, PTPRU, ZNF326, MRPL37, DUSP16, TXNDC9, TMEM51-AS1, HEBP2, GRIN2A, SNORA17A, LGALS8-AS1, ZNF226, WDFY1, LOC100507373, TRAPPC8, SNX7, ZBTB35, SOCS4, NNAT, ASNSD1, BMS1,
KLHL38, SAR1B, OMG, DNTTIP2, C5orf22, SEC14L5, OCIAD2, LOC100506548, MYDGF, ZZEF1, CDHR2, MIIP, NUMB, TMEM220, LRBA, UBALD2, DNAJC9-AS1, PRPF3, DHRS3, DCAF1, ZHX2, PLS3, NDE1, GOT2, FOXA3,
DDX5, SLC23A3, ABCE1, ENOX2, SUPT6H, FLVCR2, ELOVL4, NEURL3, MARCHF8, PHYKPL, MSRB2, STX16, AFG3L2, DPP4, DBP, NECAP2, SH2B3, MIS18BP1, CNOT4, KCTD2, MCRIP2, MFSD12, ETFDH, GPT, FBXO27,
NATD1, ATP5MC2, EFEMP2, RPS8, ABHD17B, MARVELD2, RAB32, SPATS2L, CCNI, PCID2, ST3GAL3, SKA2, JTB, UPRT, SPRYD4, DOLPP1, PSME2, NFE2L2, PPFIBP1, IFNGR1, LPIN2, ADSS2, SLC35E3, HSD11B1L, SLC22A31,
ARHGEF16, LYPLAL1, SYS1-DBNDD2, AHR, PHYH, HACL1, CABLES1, RHPN1-AS1, ANKRD13C-DT, FAF2, TSPAN3, ICE1, WFDC12, KTI12, PMS2, PPP4R3B, BMPR2, TRPM7, NTAN1, NDUFAB1, TRAPPC5, ATP5PD, RAB2B, ATG101, SBDS,
GALK1, PACSIN2, DNAJB12, CCDC97, FAM180B, STX6, DRAM2, ZSWIM3, ERCC6, EIF4EBP2, ZNF850, COX5A, STK25, ADAD1, NDUFS4, SMU1, TWNK, RND2, KRTAP5-7, ENTPD3-AS1, BCCIP, ZNF195, COX18, NT5DC2, SSBP1,
KIF15, BACE1, SUPV3L1, CLHC1, DDRGK1, RHEBL1, STX18, BIRC6, TARBP1, MGC12916, SRC, MIR3654, SNRNP48, EXOSC4, PPP1R21, OVOL2, IL1RAP, STARD10, B4GALT1, NDUFS3, MFSD8, GTF2IRD1, USP36, NCKAP5L, STXBP3,
MEF2B, ABCA17P, GALE, TANGO6, LUC7L3, FGG, NUCLEOLIN, PHKG2, STX12, PAEP, FBXO44, ZBTB49, PCDHA9, STK24, LMBRD1, ZNF770, TFG, LINC00229, SERPIND1, ATXN2, MKRN3, RNF126, FAM201A, HGS, CRY2,
PALD1, CDC5L, MIR4470, MIR29A, NUP214, SNTB1, PNRC2, IMP3, SDR39U1, CCDC142, SCAMP4, ENC1, ADCY10, RPL36AL, CDC14A, LMTK2, ABCF2, RGS7, GNB1L, PDHB, NR6A1, IL1R1, POLG, SNX27, IFIH1,
WARS1, NEURL2, POLA2, MGAT4A, NAP1L5, TRPC4AP, PLD1, DVL2, CDON, SULT2A1, NLRC4, GFM1, RBM12B, RIDA, ZNF710, SMOC1, STAT3, ISX, DLX2, OTUD1, ALDH1L1, GLRX, ORAI2, MCTS2, STARD5,
CINP, RTEL1, ALDH6A1, C9orf78, WDR89, SCYL2, NRIP3, ENTPD8, GMEB2, TAF4, HAGHL, FOXK2, IGF2BP3, ZRANB2, ZNF799, POLR2H, TCEAL1, PIP4K2C, TMTC2, TBX6, REG3G, MTSS2, HSPA2, ACY1, ZDHHC16,
CTSB, TOMM40, CYP4V2, TBC1D3, PROSER1, EWSR1, RAMAC, SNAPC5, MIR3913-1, HSF2BP, ITGAE, ZBTB21, MPV17, PATL1, XPO4, CORO1C, MRPS27, SETD7, PTPN1, TSN, PRCC, SLC39A3, FGFR1OP2, MED26, GLT8D1,
CHCHD2, ERF, LOC100505782, RPL5, NOP10, ST3GAL1, PNKD, ATG14, RMC1, TBC1D20, TTI2, ACP1, CYP46A1, CENPV, LATS2, GALNT2, SNORA75, SPRYD3, ABITRAM, VRK3, BLOC1S5-TXNDC5, ID2, SMC1A, STAMBP, CLCN4,
BCKDHA, PRPSAP2, CEMIP, ITLN2, DCLRE1C, RBFOX3, UQCC6, KLHL30, DIABLO, MRPL47, TRAPPC2L, HOTAIRM1, BRAF, MAT1A, MIR4726, CCDC137, EXOSC1, FCHSD2, TAF1D, MXD3, B3GNT9, BLZF1, ITSN2, ZNF417, DUT,
UBE2V1, CPS1, NAT10, ING5, SPRED3, ZMYND12, HELQ, LYNX1, ARL16, ADAMTS6, RCAN1, GNG4, SRXN1, GLUL, MKNK1, ALKBH2, MIEN1, NACA, PIAS2, PPFIBP2, EIF4E, CIRBP-AS1, KLKP1, ZFYVE27, SIRT7,
IKBKB, NSFL1C, CENPW, C2CD5, MMS19, SLC35B1, ZMIZ2, SCAMP3, TOGARAM1, C9orf43, OTUB2, MRM3, FAM47E, SLC25A38, MIPEP, UBC, RNFT1, FXR1, ELP6, LOXL4, NUP98, GRB7, CEBPB, GEMIN8, ELL3,
SRCIN1, EXOSC3, ZBTB11, TNFRSF10D, TMEM150A, TBC1D8, USP27X, TAF5, HYPK, FAM3C, DRC9, MAFG-AS1, DAZAP2, SLC6A12, APEH, TCEAL7, TTC19, RHBDL1, STRA13, ECE2, MLST8, WDR7, APOE, HINT3, CD164,
ZMYM6, ARL2, ERI2, RAB10, SQOR, MLF1, ZNF114, CCNG2, MIR933, ZNF616, SF3B1, XPC, RCL1, FBLN7, TXLNGY, ECSIT, GPBP1, NDUFAF4, APMAP, KHSRP, MIAT, MAFF, KIF12, ZNF57, EPM2AIP1,
ZFAND2B, PJVK, JKAMP, MTIF3, GPX4, EMC2, TMEM126A, SEC14L1, RHPN1, TMEM250, NUBP2, CNNM1, NSMCE2, ZNF767P, KIF6, DDX51, ZCCHC7, FNBP4, UFL1, ABCC1, PPP4R1L, PARP3, TRA2B, PRKAR1B, TTC38,
VPS41, RPRD2, NCOA2, RXRA, ZBTB5, KDM1A, SIAH2, HNRNPUL1, PITPNC1, GRN, POLR3K, APOC1P1, PBRM1, SLC38A1, FTCDNL1, ZNF559-ZNF177, KDM4D, NXPH1, CHMP3, B4GALT3, MAP2K1, VPS33A, FERRY3, HELZ, LOC653160,
MIR200B, ANO8, RPS6KA5, TMEM209, ZC3H10, MIA3, LOC100499194, F10, MAN2C1, AAAS, GALR2, SEPTIN2, NOL8, DUS3L, CCDC6, PIK3CA, PLXNA2, STX2, SNORA84, API5, SEC61G, SDF4, RAB3A, STAU1, POC5,
ARPP19, FIG4, PSAP, MIR3143, CCDC138, FBXO32, ZMYND8, ORC1, CEP78, SLC30A10, EIF1, PC, AMN1, AASDHPPT, PSMA3-AS1, LIMD1, ZNF783, ARIH2OS, DHX37, ESF1, CNOT9, DMAC2L, MED13, FNIP1, FBXO33,
CKLF-CMTM1, HYOU1, LIPG, TSTD2, USP5, MRPS18C, PMM1, SPRED1, LRP3, TRIM33, NALF2, EIF4A2, CEP170B, AFTPH, FCSK, USP34, NDUFA7, MFSD11, RSPRY1, PAGR1, CSDE1, DEFB1, RRBP1, EIF4EBP1, CNPY2,
TBX3, SOWAHD, PNISR, SNORA44, LPA, KLHDC10, CC2D2B, SNX2, DNASE1L3, CCDC51, TRIM3, NFYA, SNORA62, FUCA2, PCBP1-AS1, CIBAR1-DT, METTL1, LRP2, RACGAP1, PEX7, MYO7A, ATP5PB, CKAP2, RC3H2, SRR,
SNX5, CDKN1B, CYP8B1, ANKRD40CL, ACAT1, TRIM8, ERBB3, SAMHD1, JUN, PCDH17, SLF1, PCNA, ADO, SSTR1, CAGE1, MYG1, ZNF628, RNF166, IL40, EAPP, GMFB, HERPUD2, REXO4, NME1-NME2, DEFA10P,
LENG1, TMEM123, DDA1, LOC157273, SLC29A1, HSPA12A, GNPDA2, CTHRC1, ASF1B, ACVR2A, QTMAN, PHF20, PIERCE1, C22orf46P, SRGAP1, DSTN, H2AZ1, GHDC, TIMM8B, GPX1, COPS5, UNC93B1, UBALD1, RAB42, KIF18A,
SNORA71D, GDAP2, BRMS1L, CLUH, ZC2HC1C, AAK1, FLJ45079, RSF1, GSTM3, SLC12A5, PDZK1IP1, PI4K2A, XBP1, TMEM67, INPP5F, TMBIM6, RETSAT, MON1A, ZHX1, PTK6, ZFAT, GATD1, LTO1, NXPH4, LRRC8D,
AP1S2, TSC2, RSL1D1, TAOK2, HMGN2, MIR4661, SGO2, SRM, MRPL30, LYG2, SORL1, RRP15, RNASEH2B, SLFN5, SMARCC1, H4C16, INO80C, CS, REG1B, TMEM131, NAA16, MRPL45, AGFG2, ALG1, LRWD1,
KIR3DX1, RBM34, RIF1, PGPEP1, HSBP1L1, RNF145, DUSP8, SYNRG, PIGW, RAPGEF3, CALCRL, NEU4, PIPOX, SH2D4A, RALY, MLX, SNX30, PROC, HOMEZ, RPL22L1, HPD, CHRNA6, GIGYF2, LOC286059, JMY,
SNX16, ATP5MF-PTCD1, MGMT, LUZP1, NUP155, MRPL55, ABCA15P, STRN3, H1-10-AS1, H3C10, SLC66A1, ZNF296, ANAPC2, SPRING1, KYAT1, LRRC8B, MAB21L3, INPP1, C11orf91, SET, UBASH3B, KPNA4, ATG3, DYNC1H1, EMC1,
TRMT11, CCDC174, RIC8B, DDIT3, NPAS2, PRAM1, TBC1D3F, NAP1L4, EIF2AK2, ZNF337, HDAC2, SNORA70, DUSP14, GRB2, ARHGAP12, SERPINA10, GANAB, ZFYVE26, MVB12B, TRIM11, LOC284837, SLC25A25, NNT, M6PR, CSTF1,
PAQR5, LOC100288911, TAF9, TMED9, SLC25A32, DUSP3, ANO9, FAM47E-STBD1, RAF1, HMGXB3, ORC4, RAMP1, MIR3618, MPC1, NOTCH1, RPS6KA1, TRPV3, ZFP36, PRLH, RRM2B, FUBP3, CLTA, COA7, CIPC, N4BP1,
CHSY1, CBFA2T2, NUDT21, C19orf44, COCH, PPP1CB, RAB11B, LOC100288846, UROS, ZFP91-CNTF, UNK, GON4L, LOC100507501, SLC22A7, TNFSF14, CBY3, SOX9, THUMPD1, PAQR4, DUSP19, MVD, MIR19A, ZFAND5, GLYCAM1, RHOT1,
VCP, HEXA-AS1, DTNBP1, ECHDC2, DCTN5, USB1, IER2, PPID, TMEM68, CDK5R1, TTC23L, TFCP2, OAF, POLR3E, TXNIP, MIR636, DNAJC8, RPF2, LINC00273, SLC25A40, TPST1, CYTH3, ASPH, LOC100506207, RIPOR3,
DUSP12, POLR3B, FBXL5, B3GNT3, GGN, TMED5, SRP54, THOP1, H2AC20, JADE1, CENPQ, SEMA6C, H2AC11, ITGB5, TRMT61A, C2CD4C, GFOD2, EFCAB10, ZNF442, KDM8, CDKN2C, EIF2AK3, DANCR, LOC100506804, TP53RK,
BTF3L4, OGDHL, RSRP1, VPS26C, GPAA1, RNF44, VEZT, SNORD4A, ZFAS1, PRR19, ENKUR, MRFAP1, MIR3678, ZNF597, BOK-AS1, MIR629, SPAG9, GPATCH3, SH2D2A, LANCL1, SGMS1, SCO2, ACE, WTAP, GGT7

Gene list: USF2_HepG2_hg19_1
